Perlman syndrome ORPHA:2849
Homo sapiens, Enrichr library Orphanet Augmented 2021

Set type: genes associated with a disease
Resource: http://www.orphadata.org/

Genes (101):
WDR59, EHMT1, ANKMY1, CHD6, INVS, MACF1, KANSL1, ZNF839, DNHD1, LRRC37A2, DIP2A, SPEN, SON, CDAN1, RBM33, WDR33, SFI1, MORN1, ACSF3, STAG3, HERC1, PCNT, DIDO1, ANKRD36, CHD8,
PRDM15, BRD9, TUBGCP6, MCM3AP, HMBOX1, ATP9B, VPS13D, ZBTB40, TNRC6B, CUL9, GIGYF2, CROCCP3, SLC35E2A, ANKHD1, ZNF609, ALMS1, ZNF236, HPS4, LRRC37A4P, ANKRD36B, SDHAP1, MDN1, SMG6, CABIN1, RBM19,
MAPKBP1, SMG1P3, ANKRD36C, RBM6, WDR27, UBR4, TRMT44, TRAPPC12, CEP164, SUGP2, THADA, ZNF407, VPS53, CLEC16A, YLPM1, PARGP1, TANGO6, KAT6B, ZNF814, SMG1, HERC2, NKTR, C2CD3, DEPDC5, ZSCAN25,
CHD2, NUTM2G, SMG1P1, DIS3L2, PRMT7, GPATCH8, NFX1, POLR3E, CEP250, VPS13B, ARID1B, NPIPB4, ZNF142, HECTD4, SZT2, NUMA1, STAG3L3, TAF1, CCDC57, SFSWAP, FAM193A, SMARCC2, EP400, KMT2A, GON4L,
KLHDC4
